dilated cardiomyopathy 1CC
Rattus norvegicus, Alliance of Genome Resources disease annotations

A dilated cardiomyopathy that has material basis in mutation in the NEXN gene on chromosome 1p31.1.

Identifier: DOID:0110424
Synonyms: CMD1CC
Parent terms: is a autosomal dominant disease; is a dilated cardiomyopathy
Evidence codes: IEA electronic annotation

Associated genes (1):
- Nexn (nexilin (F actin binding protein)): implicated via orthology, IEA based on NEXN (Hsa), Nexn (Mmu)
